positive regulation of dendritic spine development
Canis lupus familiaris, Gene Ontology annotations

Any process that increases the rate, frequency, or extent of dendritic spine development, the process whose specific outcome is the progression of the dendritic spine over time, from its formation to the mature structure.

Identifier: GO:0060999
Parent terms: is a positive regulation of developmental process; is a regulation of dendritic spine development
Regulates: positively regulates dendritic spine development
Child terms with annotated genes: positive regulation of dendritic spine morphogenesis (4)
Aspect: biological process
Evidence codes: IEA electronic annotation

Genes annotated directly: involved in, IEA (7):
- FOXO6 (forkhead box O6)
- C21orf91
- NEURL1 (neuralized E3 ubiquitin protein ligase 1)
- SHANK3 (SH3 and multiple ankyrin repeat domains 3)
- CAMK1 (calcium/calmodulin dependent protein kinase I)
- PSEN1 (presenilin 1)
- NLGN1 (neuroligin 1)

Further genes annotated to more specific terms (4):
- DBNL (drebrin like)
- CUX2 (cut like homeobox 2)
- CAPRIN1 (cell cycle associated protein 1)
- CAPRIN2 (caprin family member 2)
